chr18 56726128 56726214
Rattus norvegicus, miEAA, miRBase Cluster precursor

microRNAs (2):
rno-mir-378a, rno-mir-3557
